# cytochrome-c oxidase deficiency disease

Organism: Mus musculus
Source: Alliance of Genome Resources disease annotations
Evidence codes: IEA electronic annotation; TAS traceable author statement

A mitochondrial metabolism disease that is characterized by deficiency of cytochrome c oxidase, myopathy, hepatomegaly, hypertrophic cardiomyopathy, lactic acidosis, and Leigh syndrome, and is caused by mutations related to oxidative phosphorylation.

Associated genes (16):
- Cox6a2 (cytochrome c oxidase subunit 6A2): implicated via orthology, IEA based on levy (Dme)
- Cox6c (cytochrome c oxidase subunit 6C): implicated via orthology, IEA based on cype (Dme)
- Cox7a1 (cytochrome c oxidase subunit 7A1): implicated via orthology, IEA based on COX7A (Dme)
- Cox5a (cytochrome c oxidase subunit 5A): implicated via orthology, IEA based on COX5A (Dme)
- Cox6a1 (cytochrome c oxidase subunit 6A1): implicated via orthology, IEA based on levy (Dme)
- Sco2 (SCO2 cytochrome c oxidase assembly protein): implicated, TAS PMID:19837698 | implicated via orthology, IEA based on SCO2 (Hsa), Scox (Dme)
- Trmt5 (TRM5 tRNA methyltransferase 5): implicated via orthology, IEA based on TRM5 (Sce)
- Cox4i1 (cytochrome c oxidase subunit 4I1): implicated via orthology, IEA based on COX4 (Dme)
- Cox18 (cytochrome c oxidase assembly protein 18): implicated via orthology, IEA based on COX18 (Hsa)
- mt-Co1 (cytochrome c oxidase I, mitochondrial): implicated via orthology, IEA based on mt:CoI (Dme)
- Cox4i2 (cytochrome c oxidase subunit 4I2): implicated via orthology, IEA based on COX4 (Dme)
- Coa6 (cytochrome c oxidase assembly factor 6): implicated via orthology, IEA based on COA6 (Sce)
- Cep89 (centrosomal protein 89): implicated via orthology, IEA based on Cep89 (Dme)
- Sco1 (SCO1 cytochrome c oxidase assembly protein): implicated via orthology, IEA based on SCO1 (Hsa), Scox (Dme) | implicated, TAS (Sco1<tm1c(KOMP)Wtsi>) PMID:25683716
- Cox10 (heme A:farnesyltransferase cytochrome c oxidase assembly factor 10): implicated, TAS (Cox10<tm1Ctm>) PMID:22914734 | implicated via orthology, IEA based on COX10 (Sce)
- Cox5b (cytochrome c oxidase subunit 5B): implicated via orthology, IEA based on COX5B (Dme)

Further genes annotated to more specific terms (32):
- Ndufs2 (NADH:ubiquinone oxidoreductase core subunit S2)
- Cox8a (cytochrome c oxidase subunit 8A)
- Taco1 (translational activator of mitochondrially encoded cytochrome c oxidase I)
- Lrpprc (leucine-rich PPR-motif containing)
- Ndufs8 (NADH:ubiquinone oxidoreductase core subunit S8)
- Coa3 (cytochrome C oxidase assembly factor 3)
- Coa5 (cytochrome C oxidase assembly factor 5)
- Pet117 (PET117 homolog)
- mt-Nd6 (NADH dehydrogenase 6, mitochondrial)
- Sdhc (succinate dehydrogenase complex, subunit C, integral membrane protein)
- mt-Nd3 (NADH dehydrogenase 3, mitochondrial)
- mt-Atp6 (ATP synthase 6, mitochondrial)
- Atp5po (ATP synthase peripheral stalk subunit OSCP)
- Coa8 (cytochrome c oxidase assembly factor 8)
- Lipt1 (lipoyltransferase 1)
- Cox6b1 (cytochrome c oxidase, subunit 6B1)
- Cox11 (cytochrome c oxidase assembly protein 11, copper chaperone)
- mt-Nd5 (NADH dehydrogenase 5, mitochondrial)
- mt-Nd1 (NADH dehydrogenase 1, mitochondrial)
- Cox20 (cytochrome c oxidase assembly protein 20)
- Cox14 (cytochrome c oxidase assembly protein 14)
- Pet100 (PET100 homolog)
- Coxfa4 (cytochrome c oxidase associated subunit FA4)
- Cox16 (cytochrome c oxidase assembly protein 16)
- Sdha (succinate dehydrogenase complex, subunit A, flavoprotein (Fp))
- Surf1 (surfeit gene 1)
- Ndufs4 (NADH:ubiquinone oxidoreductase core subunit S4)
- Cox15 (cytochrome c oxidase assembly protein 15)
- Echs1 (enoyl Coenzyme A hydratase, short chain, 1, mitochondrial)
- Sod2 (superoxide dismutase 2, mitochondrial)
- Serac1 (serine active site containing 1)
- Parl (presenilin associated, rhomboid-like)

Identifier: DOID:3762
Synonyms: complex IV deficiencies; complex IV deficiency; Cox Deficiencies; Cox Deficiency; cytochrome-c oxidase deficiencies; cytochrome-c oxidase deficiency
Parent terms: is a mitochondrial metabolism disease
Child terms with annotated genes: COX deficiency, infantile mitochondrial myopathy (4); mitochondrial complex IV deficiency nuclear type 23 (1); COX deficiency, benign infantile mitochondrial myopathy (18); Leigh disease (20)
